Organism: Danio rerio
Source: Alliance of Genome Resources disease annotations
Evidence codes: IEA electronic annotation

Associated genes (2):
- myo7ab (myosin VIIAb): implicated via orthology, IEA based on MYO7A (Hsa)
- myo7aa (myosin VIIAa): implicated via orthology, IEA based on MYO7A (Hsa)

Disease: autosomal dominant nonsyndromic deafness 11
An autosomal dominant nonsyndromic deafness that is characterized by postlingual onset in the first decade of life with a flat or gently downsloping audioprofiles and has material basis in mutation in the MYO7A gene on chromosome 11q13.
Identifier: DOID:0110543
Synonyms: autosomal dominant deafness 11; autosomal dominant nonsyndromic hearing loss 11; DFNA11
Parent terms: is a autosomal dominant nonsyndromic deafness
